# forebrain (part 2 of 3)

Organism: Danio rerio
Source: Alliance of Genome Resources curated wild-type expression
Aspect: zebrafish anatomy
Further genes annotated only to more specific terms: 2190

The most anterior region the brain including both the telencephalon and diencephalon.

Genes expressed here, continued:
- gsx1: (Segmentation:14-19 somites, RNA in situ) PMID:36184733; (Pharyngula:Prim-15, RNA in situ) PMID:25224259
- has3: (Pharyngula:High-pec, RNA in situ); (Pharyngula:Prim-15, RNA in situ); 2 more
- hat1 (histone acetyltransferase 1): (Segmentation:26+ somites, RNA in situ); (Pharyngula:High-pec, RNA in situ); 5 more
- hcrt: (Larval:Day 5, immunohistochemistry) PMID:17182791
- hcrtr2: (Hatching:Long-pec, RNA in situ) PMID:17182791
- hdlbpb: (Pharyngula:Prim-25, RNA in situ); (Hatching:Long-pec, RNA in situ)
- heatr1: (Segmentation:14-19 somites, RNA in situ) PMID:16531401; (Pharyngula:Prim-15, RNA in situ) PMID:16531401; 1 more
- hells: (Pharyngula:High-pec, RNA in situ); (Pharyngula:Prim-25, RNA in situ); 2 more
- her12: (Hatching:Long-pec, RNA in situ); (Pharyngula:High-pec, RNA in situ)
- her2: (Hatching:Long-pec, RNA in situ) PMID:25948585
- her4.1: (Pharyngula:Prim-5, RNA in situ) PMID:29276941; (Hatching:Pec-fin, RNA in situ) PMID:24691443; 1 more
- her8a: (Pharyngula:Prim-15, RNA in situ); (Pharyngula:Prim-25, RNA in situ); 1 more
- hes1: (Pharyngula:High-pec, RNA in situ); (Hatching:Long-pec, RNA in situ)
- hey1: (Segmentation:14-19 somites, RNA in situ)
- hhip: (Segmentation:26+ somites, RNA in situ) PMID:19540935
- hif1an: (Segmentation:14-19 somites, RNA in situ)
- hivep2a: (Pharyngula:Prim-15, RNA in situ); (Pharyngula:Prim-25, RNA in situ); 3 more
- hk1: (Hatching:Long-pec, RNA in situ); (Pharyngula:Prim-25, RNA in situ); 2 more
- hk2: (Pharyngula:Prim-15, RNA in situ); (Pharyngula:Prim-25, RNA in situ)
- hlx1: (Pharyngula:Prim-5, RNA in situ) PMID:24380799
- hmgb1a: (Pharyngula:Prim-5, RNA in situ); (Pharyngula:Prim-5, immunohistochemistry) PMID:21527633; 2 more
- hmgb1b: (Larval:Day 5, RNA in situ); (Pharyngula:Prim-25, RNA in situ); 1 more
- hnrnpa1a (heterogeneous nuclear ribonucleoprotein A1a): (Larval:Day 4, RNA in situ) PMID:30165106; (Larval:Protruding-mouth, RNA in situ) PMID:30165106
- hnrnpa1b: (Larval:Protruding-mouth, RNA in situ) PMID:30165106; (Larval:Day 4, RNA in situ) PMID:30165106; 1 more
- homeza (homeobox and leucine zipper encoding a): (Pharyngula:Prim-5, RNA in situ) PMID:38850245
- hoxa1a: (Pharyngula:Prim-5, RNA in situ)
- hoxa9a: (Pharyngula:Prim-5, RNA in situ) PMID:21971947
- hs3st1l2: (Segmentation:14-19 somites, RNA in situ) PMID:17075882
- hs3st3b1b: (Segmentation:14-19 somites, RNA in situ) PMID:17075882
- hs3st4: (Pharyngula:Prim-25, RNA in situ) PMID:17075882
- hs6st1a (heparan sulfate 6-O-sulfotransferase 1a): (Pharyngula:High-pec, RNA in situ); (Hatching:Long-pec, RNA in situ)
- hs6st1b: (Pharyngula:Prim-5, RNA in situ) PMID:17075883
- hsp90aa1.2: (Segmentation:14-19 somites, RNA in situ)
- hspa4l: (Pharyngula:Prim-5, RNA in situ)
- hspb1: (Pharyngula:Prim-25, RNA in situ) PMID:18161059; (Pharyngula:Prim-5, RNA in situ) PMID:18161059; 2 more
- hspb8: (Pharyngula:High-pec, RNA in situ) PMID:18161059; (Pharyngula:Prim-15, RNA in situ) PMID:18161059; 2 more
- hspd1: (Segmentation:14-19 somites, RNA in situ); (Pharyngula:Prim-15, RNA in situ); 1 more
- htr1aa (5-hydroxytryptamine receptor 1A a): (Larval:Day 6, RT-PCR) PMID:17761399
- id1: (Pharyngula:Prim-5, RNA in situ); (Hatching:Long-pec, RNA in situ) PMID:25948585; 3 more
- id2a: (Hatching:Long-pec, RNA in situ); (Segmentation:26+ somites, RNA in situ); 5 more
- id3: (Pharyngula:Prim-15, RNA in situ); (Pharyngula:Prim-25, RNA in situ)
- id4: (Segmentation:20-25 somites, RNA in situ); (Pharyngula:Prim-15, RNA in situ); 3 more
- id:ibd1043: (Pharyngula:Prim-5, RNA in situ)
- id:ibd2148: (Pharyngula:Prim-5, RNA in situ)
- id:ibd2270: (Pharyngula:Prim-5, RNA in situ)
- id:ibd2908: (Pharyngula:Prim-5, RNA in situ)
- id:ibd3148: (Pharyngula:Prim-5, RNA in situ)
- id:ibd3350: (Pharyngula:Prim-5, RNA in situ)
- id:ibd5024: (Pharyngula:Prim-5, RNA in situ)
- id:ibd5025: (Pharyngula:Prim-5, RNA in situ)
- id:ibd5028: (Pharyngula:Prim-5, RNA in situ)
- id:ibd5038: (Pharyngula:Prim-5, RNA in situ)
- id:ibd5042: (Pharyngula:Prim-5, RNA in situ)
- id:ibd5045: (Pharyngula:Prim-5, RNA in situ); (Segmentation:14-19 somites, RNA in situ)
- id:ibd5122: (Pharyngula:Prim-5, RNA in situ)
- id:ibd5149: (Segmentation:14-19 somites, RNA in situ)
- id:ibd5150: (Pharyngula:Prim-5, RNA in situ)
- ift122: (Pharyngula:Prim-15, RNA in situ); (Pharyngula:Prim-25, RNA in situ)
- igf2b: (Segmentation:14-19 somites, RNA in situ) PMID:18566124; (Pharyngula:Prim-5, RNA in situ) PMID:19443571; 1 more
- igfbp1a: (Segmentation:14-19 somites, RNA in situ)
- igfbp3: (Pharyngula:Prim-25, RNA in situ)
- igsf21b: (Hatching:Pec-fin, immunohistochemistry) PMID:25490391
- ihhb: (Segmentation:10-13 somites, RNA in situ) PMID:25557621
- ikzf5: (Hatching:Long-pec, RNA in situ) PMID:23499657; (Pharyngula:Prim-5, RNA in situ) PMID:23499657; 1 more
- il17rd: (Segmentation:20-25 somites, RNA in situ); (Pharyngula:High-pec, RNA in situ); 6 more
- im:7140566: (Segmentation:26+ somites, RNA in situ); (Segmentation:20-25 somites, RNA in situ); 1 more
- im:7142864: (Pharyngula:High-pec, RNA in situ); (Hatching:Long-pec, RNA in situ)
- im:7145019: (Pharyngula:Prim-25, RNA in situ); (Pharyngula:High-pec, RNA in situ); 2 more
- im:7145949: (Segmentation:26+ somites, RNA in situ); (Hatching:Long-pec, RNA in situ); 5 more
- im:7151270 (im:7151270): (Pharyngula:Prim-5, RNA in situ); (Segmentation:14-19 somites, RNA in situ); 6 more
- impdh1b: (Pharyngula:Prim-5, RNA in situ)
- insm1a: (Larval:Protruding-mouth, RNA in situ) PMID:16487754
- insm1b: (Larval:Protruding-mouth, RNA in situ) PMID:16487754
- ip6k2a: (Segmentation:26+ somites, RNA in situ); (Segmentation:10-13 somites, RNA in situ) PMID:20980661; 2 more
- ipo9 (importin 9): (Hatching:Long-pec, RNA in situ); (Pharyngula:High-pec, RNA in situ)
- irak4: (Segmentation:26+ somites, RNA in situ) PMID:15829296
- irf2bp2b: (Pharyngula:Prim-25, RNA in situ); (Pharyngula:Prim-15, RNA in situ)
- irs1: (Pharyngula:Prim-5, RNA in situ) PMID:29390112
- irx7: (Segmentation:10-13 somites, RNA in situ) PMID:16217788
- isl1a: (Pharyngula:Prim-5, RNA in situ) PMID:19840756; (Pharyngula:Prim-5, RNA in situ); 8 more
- islr2: (Pharyngula:Prim-15, RNA in situ) PMID:19765300; (Pharyngula:Prim-5, RNA in situ) PMID:19765300
- ism1: (Segmentation:14-19 somites, RNA in situ) PMID:33367974; (Segmentation:10-13 somites, RNA in situ) PMID:33367974
- ivns1abpb: (Pharyngula:Prim-5, RNA in situ) PMID:38850245
- jag2b: (Segmentation:14-19 somites, RNA in situ)
- jam2a: (Segmentation:20-25 somites, RNA in situ) PMID:22815827
- jam3b: (Pharyngula:Prim-5, RNA in situ) PMID:22815827
- jpt2: (Hatching:Long-pec, RNA in situ); (Pharyngula:High-pec, RNA in situ)
- junba: (Hatching:Long-pec, RNA in situ); (Larval:Protruding-mouth, RNA in situ)
- kat6b: (Pharyngula:Prim-5, RNA in situ)
- kcnh4a: (Hatching:Long-pec, RNA in situ) PMID:26426478
- kcnip3a: (Pharyngula:Prim-15, RNA in situ); (Pharyngula:Prim-25, RNA in situ); 3 more
- kcnj11l (potassium inwardly rectifying channel subfamily J member 11, like): (Pharyngula:High-pec, RNA in situ) PMID:16317080
- kcnj3a: (Pharyngula:Prim-5, RNA in situ) PMID:34558132; (Hatching:Long-pec, RNA in situ) PMID:34558132
- kcnj3b: (Pharyngula:Prim-5, RNA in situ) PMID:34558132
- kctd13: (Larval:Protruding-mouth, RNA in situ) PMID:22596160; (Larval:Day 5, RNA in situ) PMID:22596160; 3 more
- kera (keratocan): (Hatching:Long-pec, RNA in situ) PMID:17965408
- khdrbs1a (KH RNA binding domain containing, signal transduction associated 1a): (Hatching:Long-pec, RNA in situ); (Pharyngula:Prim-5, RNA in situ); 3 more
- khdrbs1b: (Hatching:Long-pec, RNA in situ); (Larval:Protruding-mouth, RNA in situ)
- kif11: (Pharyngula:Prim-5, RNA in situ) PMID:24370453
- kifbp: (Hatching:Long-pec, RNA in situ) PMID:20621975
- kirrel2: (Pharyngula:Prim-25, RNA in situ); (Hatching:Long-pec, RNA in situ); 2 more
- kita: (Hatching:Pec-fin, immunohistochemistry) PMID:25490391
- klf8: (Pharyngula:Prim-15, RNA in situ) PMID:25528982; (Pharyngula:Prim-5, RNA in situ) PMID:25528982
- klf9: (Larval:Day 6, RNA in situ) PMID:25255244
- kmt2a: (Pharyngula:Prim-5, RNA in situ) PMID:25284327
- lama5: (Pharyngula:Prim-5, RNA in situ); (Segmentation:20-25 somites, RNA in situ); 4 more
- ldb2a (LIM domain binding 2a): (Pharyngula:Prim-5, RNA in situ) PMID:19308258
- ldha: (Pharyngula:Prim-5, RNA in situ); (Pharyngula:Prim-15, RNA in situ); 3 more
- lef1: (Pharyngula:Prim-15, RNA in situ) PMID:17050627
- lfng: (Pharyngula:Prim-5, RNA in situ); (Segmentation:14-19 somites, RNA in situ)
- lft1: (Segmentation:20-25 somites, RNA in situ) PMID:19607825; (Segmentation:10-13 somites, RNA in situ) PMID:17395172
- lgr4 (leucine rich repeat containing G protein-coupled receptor 4): (Pharyngula:Prim-5, RNA in situ) PMID:21570488
- lhfpl4a: (Pharyngula:Prim-5, RNA in situ) PMID:21742057; (Hatching:Long-pec, RNA in situ) PMID:21742057; 1 more
- lhx1a: (Pharyngula:Prim-5, RNA in situ); (Pharyngula:Prim-15, RNA in situ); 5 more
- lhx2b (LIM homeobox 2b): (Pharyngula:Prim-15, RNA in situ) PMID:16436624; (Pharyngula:Prim-25, RNA in situ) PMID:21471212; 1 more
- lhx6a: (Hatching:Long-pec, RNA in situ) PMID:25520628
- lhx8a: (Hatching:Long-pec, RNA in situ); (Segmentation:20-25 somites, RNA in situ); 5 more
- lhx9: (Hatching:Long-pec, RNA in situ) PMID:26426478
- lifrb: (Hatching:Long-pec, RNA in situ) PMID:18201692; (Larval:Protruding-mouth, RNA in situ) PMID:18201692; 1 more
- lima1a: (Hatching:Long-pec, RNA in situ); (Pharyngula:High-pec, RNA in situ); 1 more
- lin28ab: (Segmentation:14-19 somites, RNA in situ)
- lingo1b: (Hatching:Long-pec, RNA in situ) PMID:24466042; (Segmentation:14-19 somites, RNA in situ); 2 more
- lmo4la: (Pharyngula:Prim-5, RNA in situ)
- lmx1bb (LIM homeobox transcription factor 1, beta b): (Larval:Protruding-mouth, RNA in situ) PMID:15533792
- lnc.tie1: (Pharyngula:Prim-5, RNA in situ) PMID:29724820
- lnx2a: (Pharyngula:Prim-5, RNA in situ) PMID:26392552
- lnx2b: (Pharyngula:Prim-5, RNA in situ) PMID:19668196
- LOC101883808: (Pharyngula:Prim-5, RNA in situ) PMID:33820883; (Segmentation:14-19 somites, RNA in situ) PMID:33820883
- lrig1: (Segmentation:20-25 somites, RNA in situ); (Pharyngula:Prim-15, RNA in situ); 6 more
- lrp2a: (Pharyngula:Prim-15, immunohistochemistry) PMID:11964399
- lrp5: (Segmentation:20-25 somites, RNA in situ) PMID:26121341
- lrp8: (Segmentation:20-25 somites, RNA in situ) PMID:22364494
- lrrtm1: (Larval:Day 4, RNA in situ) PMID:19765300; (Segmentation:14-19 somites, RNA in situ)
- lum: (Hatching:Long-pec, RNA in situ) PMID:20551313
- lzts2a: (Larval:Day 4, RNA in situ) PMID:22057270
- mab21l1: (Segmentation:14-19 somites, RNA in situ)
- mag: (Larval:Day 5, RNA in situ) PMID:39215931
- map1lc3a: (Segmentation:26+ somites, RNA in situ); (Segmentation:20-25 somites, RNA in situ); 1 more
- map1lc3b: (Segmentation:26+ somites, RNA in situ); (Segmentation:20-25 somites, RNA in situ); 2 more
- mapta: (Larval:Protruding-mouth, RNA in situ) PMID:30165106; (Hatching:Long-pec, RNA in situ) PMID:30165106; 1 more
- marcksl1a: (Pharyngula:Prim-15, RNA in situ); (Pharyngula:Prim-25, RNA in situ); 1 more
- mbd3b: (Pharyngula:Prim-5, RNA in situ); (Segmentation:20-25 somites, RNA in situ); 4 more
- mc4r: (Adult, RNA in situ) PMID:27156808
- mcm5: (Segmentation:20-25 somites, RNA in situ) PMID:16721065
- mcmbp: (Pharyngula:Prim-25, RNA in situ); (Pharyngula:High-pec, RNA in situ); 2 more
- mctp1a: (Pharyngula:Prim-5, RNA in situ) PMID:32001375
- mctp1b: (Pharyngula:Prim-5, RNA in situ) PMID:32001375
- mctp2a: (Pharyngula:Prim-5, RNA in situ) PMID:32001375
- mctp2b: (Pharyngula:Prim-5, RNA in situ) PMID:32001375
- mdkb: (Pharyngula:Prim-25, RNA in situ); (Pharyngula:Prim-5, RNA in situ); 1 more
- med13b: (Pharyngula:Prim-5, RNA in situ) PMID:25137640; (Hatching:Long-pec, RNA in situ) PMID:25137640
- med24 (mediator complex subunit 24): (Hatching:Long-pec, RNA in situ) PMID:16396911
- meis1b: (Pharyngula:Prim-15, RNA in situ); (Pharyngula:Prim-5, RNA in situ) PMID:18656453; 3 more
- meis2b (Meis homeobox 2b): (Segmentation:14-19 somites, RNA in situ)
- met: (Pharyngula:Prim-5, RNA in situ) PMID:19732764; (Segmentation:10-13 somites, RNA in situ) PMID:19035351
- mfge8a (milk fat globule EGF and factor V/VIII domain containing a): (Larval:Protruding-mouth, RNA in situ) PMID:36785975; (Larval:Day 5, RNA in situ) PMID:36785975; 2 more
- mgll: (Hatching:Long-pec, RNA in situ); (Pharyngula:High-pec, RNA in situ)
- midn: (Segmentation:20-25 somites, RNA in situ); (Pharyngula:Prim-5, RNA in situ); 3 more
- mir7a-1: (Pharyngula:Prim-25, RNA in situ) PMID:17604726
- mitfa: (Hatching:Long-pec, RNA in situ) PMID:33439865
- mmp25b (matrix metallopeptidase 25b): (Pharyngula:Prim-25, RNA in situ) PMID:25074687
- mpped2: (Hatching:Long-pec, RNA in situ); (Pharyngula:High-pec, RNA in situ)
- msantd2: (Pharyngula:Prim-5, RNA in situ) PMID:35980103
- msh6: (Hatching:Long-pec, RNA in situ); (Pharyngula:Prim-25, RNA in situ); 2 more
- msi1b: (Hatching:Long-pec, RNA in situ) PMID:22429745; (Hatching:Long-pec, immunohistochemistry) PMID:22429745; 1 more
- msi2b: (Pharyngula:Prim-15, RNA in situ) PMID:24420905
- msx1a: (Pharyngula:Prim-5, RNA in situ)
- mtfr2: (Hatching:Long-pec, RNA in situ); (Pharyngula:High-pec, RNA in situ)
- mtor: (Larval:Day 6, RNA in situ) PMID:26637167
- mtr: (Segmentation:20-25 somites, RNA in situ); (Pharyngula:Prim-5, RNA in situ); 2 more
- mybbp1a: (Hatching:Long-pec, RNA in situ); (Pharyngula:Prim-15, RNA in situ); 2 more
- mybl2b: (Pharyngula:Prim-5, RNA in situ) PMID:38850245
- myca: (Larval:Protruding-mouth, RNA in situ) PMID:17553562; (Pharyngula:Prim-5, RNA in situ) PMID:17553562; 8 more
- mycb: (Pharyngula:Prim-5, RNA in situ) PMID:17553562; (Larval:Protruding-mouth, RNA in situ) PMID:17553562; 1 more
- mych: (Larval:Protruding-mouth, RNA in situ) PMID:17553562; (Pharyngula:Prim-5, RNA in situ) PMID:17553562; 1 more
- mycla: (Hatching:Long-pec, RNA in situ) PMID:17553562; (Pharyngula:Prim-5, RNA in situ) PMID:17553562; 1 more
- myclb: (Larval:Protruding-mouth, RNA in situ) PMID:17553562; (Hatching:Long-pec, RNA in situ) PMID:17553562; 1 more
- mycn: (Pharyngula:Prim-5, RNA in situ) PMID:17553562; (Larval:Protruding-mouth, RNA in situ) PMID:17553562; 1 more
- myh9a: (Segmentation:20-25 somites, RNA in situ) PMID:25446029; (Segmentation:14-19 somites, RNA in situ) PMID:25446029; 1 more
- myo5aa: (Segmentation:14-19 somites, RNA in situ) PMID:18078791
- myt1a: (Pharyngula:Prim-5, RNA in situ) PMID:38850245
- myt1lb: (Larval:Day 4, RNA in situ) PMID:25232846; (Hatching:Long-pec, RNA in situ) PMID:25232846; 2 more
- naa10 (N-alpha-acetyltransferase 10, NatA catalytic subuni): (Larval:Protruding-mouth, RNA in situ) PMID:26251455; (Pharyngula:Prim-5, RNA in situ) PMID:26251455
- naa80: (Pharyngula:Prim-5, RNA in situ) PMID:39384430
- nanos2: (Pharyngula:Prim-15, RNA in situ) PMID:34389512
- nanos3: (Pharyngula:Prim-15, RNA in situ) PMID:34389512
- nav2b: (Segmentation:14-19 somites, RNA in situ)
- ncam1a: (Segmentation:20-25 somites, RNA in situ) PMID:11461158; (Segmentation:10-13 somites, RNA in situ) PMID:11461158
- ncam1b: (Segmentation:14-19 somites, RNA in situ); (Pharyngula:Prim-5, RNA in situ); 5 more
- ncapg: (Hatching:Long-pec, RNA in situ); (Pharyngula:High-pec, RNA in situ)
- ndel1a: (Pharyngula:Prim-5, RNA in situ) PMID:17482883
- ndnf: (Hatching:Long-pec, RNA in situ) PMID:23559552
- ndrg2: (Pharyngula:Prim-15, RNA in situ); (Pharyngula:Prim-5, RNA in situ) PMID:37373150; 6 more
- ndst3: (Segmentation:14-19 somites, RNA in situ) PMID:36503154; (Segmentation:14-19 somites, RNA in situ) PMID:25767878
- nedd1: (Pharyngula:Prim-5, immunohistochemistry) PMID:20150915
- nek1: (Hatching:Long-pec, RNA in situ) PMID:30165106
- nell2a: (Pharyngula:Prim-5, RNA in situ) PMID:35691514
- nell2b: (Pharyngula:Prim-5, RNA in situ) PMID:35691514
- neo1a: (Segmentation:26+ somites, RNA in situ) PMID:12351191
- nes: (Larval:Protruding-mouth, RNA in situ) PMID:33517449; (Hatching:Long-pec, RNA in situ) PMID:27143125; 1 more
- neurod1: (Pharyngula:High-pec, RNA in situ) PMID:26001123; (Hatching:Long-pec, RNA in situ) PMID:28372831; 2 more
- neurod4: (Pharyngula:Prim-5, RNA in situ)
- neurod6b: (Pharyngula:Prim-5, RNA in situ) PMID:29192226
- neurog1: (Pharyngula:Prim-15, RNA in situ); (Pharyngula:Prim-15, RNA in situ) PMID:17050627; 24 more
- nf2b: (Pharyngula:Prim-5, RNA in situ) PMID:39415595
- nfia: (Hatching:Long-pec, RNA in situ); (Segmentation:20-25 somites, RNA in situ); 2 more
- nfil3: (Hatching:Long-pec, RNA in situ) PMID:20854132
- ngfra: (Hatching:Long-pec, RNA in situ) PMID:19041397
- nherf1a: (Segmentation:26+ somites, RNA in situ); (Segmentation:14-19 somites, RNA in situ); 2 more
- nhsl1a: (Pharyngula:Prim-25, RNA in situ); (Pharyngula:Prim-15, RNA in situ)
- nid1b: (Pharyngula:Prim-5, RNA in situ)
- nkx2-1: (Pharyngula:Prim-5, RNA in situ) PMID:25520628; (Larval:Day 4, RNA in situ) PMID:21455927; 6 more
- nkx2.2a: (Hatching:Long-pec, RNA in situ) PMID:25520628; (Segmentation:14-19 somites, RNA in situ) PMID:7600991; 17 more
- nkx2.4a: (Pharyngula:Prim-5, RNA in situ) PMID:25520628
- nkx2.4b: (Pharyngula:Prim-5, RNA in situ) PMID:23747543; (Pharyngula:Prim-5, RNA in situ) PMID:17604726; 6 more
- nlgn1: (Hatching:Long-pec, RNA in situ) PMID:20063411
- nlgn3b: (Adult, RNA in situ) PMID:20063411
- nme5: (Pharyngula:Prim-5, RNA in situ); (Segmentation:26+ somites, RNA in situ); 1 more
- nmur3: (Hatching:Long-pec, RNA in situ) PMID:26889812; (Larval:Day 5, RNA in situ) PMID:26889812
- notch1a: (Pharyngula:Prim-5, RNA in situ) PMID:29276941
- nox1: (Hatching:Long-pec, RNA in situ) PMID:26662995; (Pharyngula:Prim-5, RNA in situ) PMID:26662995; 1 more
- nox5: (Pharyngula:Prim-25, RNA in situ) PMID:26662995; (Hatching:Long-pec, RNA in situ) PMID:26662995; 1 more
- npas4a: (Hatching:Long-pec, RNA in situ) PMID:25538572; (Larval:Protruding-mouth, RNA in situ) PMID:25538572
- npb: (Pharyngula:Prim-25, RNA in situ); (Pharyngula:High-pec, RNA in situ); 5 more
- npffr1l2: (Hatching:Long-pec, RNA in situ) PMID:26426478
- npvf: (Adult, immunohistochemistry) PMID:28430864; (Pharyngula:Prim-25, RNA in situ) PMID:17604726
- nr0b1: (Pharyngula:Prim-15, RNA in situ) PMID:22483435
- nr1d2b: (Segmentation:26+ somites, RNA in situ); (Pharyngula:Prim-5, RNA in situ); 1 more
- nr2e1: (Larval:Protruding-mouth, RNA in situ); (Hatching:Long-pec, RNA in situ); 1 more
- nr2f1a: (Pharyngula:Prim-5, RNA in situ) PMID:38263801; (Pharyngula:Prim-25, RNA in situ); 5 more
- nr2f1b: (Larval:Protruding-mouth, RNA in situ) PMID:38263801; (Larval:Day 5, RNA in situ); 4 more
- nr2f2: (Segmentation:10-13 somites, RNA in situ) PMID:38263801; (Pharyngula:Prim-5, RNA in situ) PMID:38263801; 2 more
- nr2f5: (Segmentation:14-19 somites, RNA in situ) PMID:22836912; (Segmentation:20-25 somites, RNA in situ); 2 more
- nr4a2b: (Pharyngula:Prim-25, RNA in situ) PMID:18638558; (Hatching:Long-pec, RNA in situ) PMID:18638558; 1 more
- nr5a1a: (Pharyngula:Prim-5, RNA in situ) PMID:18055165
- nr6a1a: (Segmentation:14-19 somites, RNA in situ) PMID:41733738
- nrarpb (NOTCH regulated ankyrin repeat protein b): (Segmentation:14-19 somites, RNA in situ)
- nrg3b: (Larval:Day 5, RNA in situ) PMID:41822750
- nrgna: (Larval:Protruding-mouth, RNA in situ) PMID:25255244
- nrp2b: (Pharyngula:Prim-5, RNA in situ); (Segmentation:20-25 somites, RNA in situ); 4 more
- nsfa: (Segmentation:14-19 somites, RNA in situ) PMID:16581508; (Segmentation:20-25 somites, RNA in situ) PMID:16581508
- nsg2: (Segmentation:14-19 somites, RNA in situ) PMID:19760447
- ntn1a: (Pharyngula:Prim-5, RNA in situ) PMID:19605629
- ntn1b: (Pharyngula:Prim-5, RNA in situ) PMID:19605629
- numb: (Pharyngula:Prim-5, RNA in situ) PMID:16493689
- nup62l: (Larval:Day 4, RNA in situ) PMID:25605329; (Larval:Protruding-mouth, RNA in situ) PMID:25605329
- nusap1 (nucleolar and spindle associated protein 1): (Pharyngula:Prim-5, RNA in situ) PMID:21203972; (Segmentation:10-13 somites, RNA in situ) PMID:21203972
- nxn: (Segmentation:14-19 somites, RNA in situ)
- ogg1: (Pharyngula:Prim-5, RNA in situ) PMID:24075420
- olfm2a: (Pharyngula:Prim-5, RNA in situ) PMID:18037275
- olig1 (oligodendrocyte transcription factor 1): (Hatching:Long-pec, RNA in situ) PMID:19253391; (Larval:Protruding-mouth, RNA in situ) PMID:19425111; 1 more
- olig2: (Pharyngula:Prim-5, RNA in situ) PMID:37783119; (Larval:Protruding-mouth, RNA in situ) PMID:19425111; 7 more
- olig4: (Pharyngula:Prim-5, RNA in situ) PMID:19425111
- onecut1: (Pharyngula:Prim-5, RNA in situ) PMID:38850245; (Pharyngula:Prim-5, RNA in situ) PMID:15385156
- opn1mw2: (Larval:Protruding-mouth, RNA in situ) PMID:35269606
- opn4a: (Hatching:Long-pec, RNA in situ) PMID:21966429; (Larval:Protruding-mouth, RNA in situ) PMID:21966429; 1 more
- opn4b: (Pharyngula:Prim-5, RNA in situ) PMID:21966429
- or109-6 (odorant receptor, family 42, subfamily A, member 3): (Larval:Days 7-13, RNA in situ) PMID:36944644
- or30bt1: (Larval:Days 7-13, RNA in situ) PMID:36944644
- or30bu1: (Larval:Days 7-13, RNA in situ) PMID:36944644
- or30bv1: (Larval:Days 7-13, RNA in situ) PMID:36944644
- or30by3: (Adult, RNA in situ) PMID:36944644; (Larval:Days 7-13, RNA in situ) PMID:36944644
- or55e1: (Adult, RNA in situ) PMID:36944644
- or90b2: (Larval:Days 7-13, RNA in situ) PMID:36944644
- or90j1: (Larval:Days 7-13, RNA in situ) PMID:36944644
- or93a2: (Larval:Days 7-13, RNA in situ) PMID:36944644
- or93a7: (Larval:Days 7-13, RNA in situ) PMID:36944644
- otpb: (Segmentation:14-19 somites, RNA in situ) PMID:17074092; (Segmentation:14-19 somites, RNA in situ); 5 more
- otx1: (Segmentation:20-25 somites, RNA in situ) PMID:9118801; (Pharyngula:Prim-5, RNA in situ) PMID:22011226; 3 more
- otx2a: (Pharyngula:Prim-5, RNA in situ) PMID:22475147; (Segmentation:20-25 somites, RNA in situ) PMID:36827861; 1 more
- otx2b: (Adult, RT-PCR) PMID:16733737; (Pharyngula:Prim-5, RNA in situ) PMID:18572157; 9 more
- otx5: (Hatching:Long-pec, RNA in situ) PMID:29544468
- oxr1a (oxidation resistance 1a): (Hatching:Long-pec, RNA in situ) PMID:23567754; (Larval:Protruding-mouth, RNA in situ) PMID:23567754; 1 more
- pacsin1b: (Hatching:Long-pec, RNA in situ) PMID:23203810; (Pharyngula:Prim-5, RNA in situ) PMID:23203810
- pafah1b1a: (Larval:Day 4, RNA in situ) PMID:19822223; (Larval:Day 5, RNA in situ) PMID:19822223; 2 more
- pafah1b1b: (Larval:Protruding-mouth, RNA in situ) PMID:19822223; (Pharyngula:Prim-5, RNA in situ) PMID:19822223; 2 more
- pard6gb: (Segmentation:14-19 somites, RNA in situ); (Pharyngula:Prim-5, RNA in situ)
- pax2a: (Segmentation:14-19 somites, RNA in situ) PMID:21539831; (Segmentation:10-13 somites, RNA in situ) PMID:20207966; 3 more
- pax6a: (Pharyngula:Prim-5, RNA in situ) PMID:21915332; (Pharyngula:Prim-5, RNA in situ) PMID:28493069; 27 more
- pax6b: (Larval:Day 4, RNA in situ) PMID:21455927; (Larval:Protruding-mouth, RNA in situ) PMID:15533792
- pbx1a: (Pharyngula:Prim-5, RNA in situ) PMID:20108353; (Pharyngula:Prim-25, RNA in situ) PMID:20108353; 2 more
- pcdh10a: (Pharyngula:Prim-5, RNA in situ); (Segmentation:20-25 somites, RNA in situ); 4 more
- pcdh17: (Hatching:Long-pec, RNA in situ) PMID:19449025
- pcdh18b: (Segmentation:10-13 somites, RNA in situ) PMID:18415941; (Segmentation:14-19 somites, RNA in situ) PMID:18415941
- pcdh19: (Segmentation:20-25 somites, RNA in situ) PMID:19615992; (Pharyngula:Prim-15, RNA in situ) PMID:19615992; 3 more
- pcdh7b: (Segmentation:20-25 somites, RNA in situ); (Segmentation:26+ somites, RNA in situ); 3 more
- pcgf1: (Pharyngula:Prim-5, RNA in situ) PMID:33575252
- peli1b: (Segmentation:14-19 somites, RNA in situ) PMID:30716445
- pes1: (Hatching:Long-pec, RNA in situ); (Pharyngula:High-pec, RNA in situ); 1 more
- phf21ab: (Hatching:Long-pec, RNA in situ) PMID:22770980; (Pharyngula:Prim-5, RNA in situ) PMID:22770980
- phlda3 (pleckstrin homology-like domain, family A, member 3): (Segmentation:20-25 somites, RNA in situ) PMID:19442542
- pik3c2b: (Hatching:Long-pec, RNA in situ); (Pharyngula:High-pec, RNA in situ)
- pin1: (Adult, immunohistochemistry) PMID:28426725
- pink1: (Adult, RT-PCR) PMID:20600915
- pitpnc1a (phosphatidylinositol transfer protein cytoplasmic 1a): (Pharyngula:Prim-5, RNA in situ) PMID:30089250; (Adult, RNA in situ) PMID:30089250; 1 more
- pitx3: (Pharyngula:Prim-5, RNA in situ) PMID:15728669; (Pharyngula:Prim-5, RNA in situ) PMID:15804565
- pknox1.2: (Pharyngula:Prim-5, RNA in situ) PMID:20423710
- pknox2: (Pharyngula:Prim-5, RNA in situ)
- pla2g4aa: (Pharyngula:Prim-5, RNA in situ) PMID:26644349
- pla2g6: (Pharyngula:Prim-5, RNA in situ) PMID:42196263
- plce1: (Larval:Protruding-mouth, RNA in situ) PMID:19332147; (Hatching:Long-pec, RNA in situ) PMID:19332147
- plcxd3 (phosphatidylinositol-specific phospholipase C, X domain containing 3): (Larval:Protruding-mouth, RNA in situ); (Pharyngula:Prim-25, RNA in situ); 1 more
- plp1a: (Segmentation:14-19 somites, RNA in situ) PMID:16289898; (Larval:Day 4, RNA in situ) PMID:25357195; 1 more
- plppr1: (Pharyngula:Prim-25, RNA in situ); (Pharyngula:Prim-15, RNA in situ)
- plxna1a: (Segmentation:14-19 somites, RNA in situ) PMID:29107805
- plxna1b (plexin A1b): (Segmentation:14-19 somites, RNA in situ) PMID:29107805
- plxna3: (Pharyngula:Prim-25, RNA in situ) PMID:29107805
- plxna4: (Segmentation:14-19 somites, RNA in situ) PMID:37283310
- pola1: (Segmentation:20-25 somites, RNA in situ); (Segmentation:26+ somites, RNA in situ); 1 more
- pole3: (Hatching:Long-pec, RNA in situ); (Pharyngula:High-pec, RNA in situ)
- pomgnt2 (protein O-linked mannose N-acetylglucosaminyltransferase 2 (beta 1,4-)): (Larval:Protruding-mouth, RNA in situ) PMID:22958903
- pou2f2a (POU class 2 homeobox 2a): (Pharyngula:Prim-5, RNA in situ)
- pou3f1: (Pharyngula:Prim-5, RNA in situ); (Hatching:Long-pec, RNA in situ); 5 more
- pou3f2a: (Pharyngula:Prim-5, RNA in situ)
- pou3f2b: (Pharyngula:Prim-5, RNA in situ) PMID:9016656
- pou3f3a: (Pharyngula:Prim-5, RNA in situ) PMID:9016656
- pou3f3b: (Segmentation:20-25 somites, RNA in situ) PMID:9016656
- ppdpfb: (Segmentation:20-25 somites, RNA in situ); (Pharyngula:Prim-15, RNA in situ); 3 more
- ppm1e: (Hatching:Long-pec, RNA in situ) PMID:17169323
- preb: (Segmentation:20-25 somites, RNA in situ); (Segmentation:26+ somites, RNA in situ); 1 more
- prickle2b: (Pharyngula:Prim-5, RNA in situ); (Pharyngula:High-pec, RNA in situ); 5 more
- prim1: (Pharyngula:Prim-25, RNA in situ); (Hatching:Long-pec, RNA in situ); 2 more
- prkacab: (Pharyngula:Prim-5, RNA in situ) PMID:30468770

Identifier: ZFA:0000109
Synonyms: prosencephalon
Parent terms: is a anatomical entity; is a multi-tissue structure; part of brain
Child terms with annotated genes: telencephalon (1833); diencephalon (2112); forebrain ventricle (15); telencephalon diencephalon boundary (5); thalamic eminence (27); lateral forebrain bundle (9)
